microRNA set: WSB1
Species: Homo sapiens
Database: miEAA, NPInter mature

microRNAs (181):
hsa-miR-569, hsa-miR-155-3p, hsa-miR-4306, hsa-miR-2115-3p, hsa-miR-635, hsa-miR-506-3p, hsa-miR-655-3p, hsa-miR-424-3p, hsa-miR-3145-3p, hsa-miR-3166, hsa-miR-3138, hsa-miR-1285-3p, hsa-miR-373-3p, hsa-miR-1202, hsa-miR-548g-3p, hsa-miR-21-3p, hsa-miR-223-3p, hsa-miR-150-3p, hsa-miR-2114-3p, hsa-miR-185-3p, hsa-miR-6835-3p, hsa-miR-146b-3p, hsa-miR-3156-5p, hsa-miR-34b-3p, hsa-miR-4262,
hsa-miR-153-3p, hsa-miR-1179, hsa-miR-520d-3p, hsa-miR-552-3p, hsa-miR-3161, hsa-miR-548a-3p, hsa-miR-524-3p, hsa-miR-124-3p, hsa-miR-377-3p, hsa-miR-205-3p, hsa-miR-3133, hsa-miR-297, hsa-miR-300, hsa-miR-224-5p, hsa-miR-130b-3p, hsa-miR-3121-3p, hsa-miR-892b, hsa-miR-493-5p, hsa-miR-143-3p, hsa-miR-499a-3p, hsa-miR-595, hsa-miR-1203, hsa-miR-657, hsa-miR-383-5p, hsa-miR-186-3p,
hsa-miR-204-5p, hsa-miR-3681-3p, hsa-miR-24-1-5p, hsa-miR-3135a, hsa-miR-4313, hsa-miR-203a-3p, hsa-miR-1271-3p, hsa-miR-138-2-3p, hsa-miR-630, hsa-miR-15a-3p, hsa-miR-548e-3p, hsa-miR-320c, hsa-miR-616-3p, hsa-miR-1182, hsa-miR-188-3p, hsa-miR-3115, hsa-miR-9-5p, hsa-miR-302d-3p, hsa-miR-18a-3p, hsa-miR-503-5p, hsa-miR-513a-3p, hsa-miR-32-3p, hsa-miR-922, hsa-miR-3143, hsa-miR-361-3p,
hsa-miR-132-3p, hsa-miR-570-3p, hsa-miR-3065-3p, hsa-miR-497-3p, hsa-miR-452-3p, hsa-miR-501-3p, hsa-miR-10b-3p, hsa-miR-4275, hsa-miR-381-3p, hsa-miR-588, hsa-miR-1208, hsa-miR-18b-3p, hsa-miR-551b-3p, hsa-miR-149-3p, hsa-miR-660-5p, hsa-miR-335-3p, hsa-miR-582-3p, hsa-miR-222-3p, hsa-miR-935, hsa-miR-183-3p, hsa-miR-144-3p, hsa-miR-211-5p, hsa-miR-487a-3p, hsa-miR-634, hsa-miR-539-5p,
hsa-miR-936, hsa-miR-578, hsa-miR-466, hsa-miR-105-3p, hsa-miR-182-3p, hsa-miR-4310, hsa-miR-146a-3p, hsa-miR-152-3p, hsa-miR-369-3p, hsa-miR-320b, hsa-miR-4307, hsa-miR-7-2-3p, hsa-miR-1301-3p, hsa-miR-96-5p, hsa-miR-3146, hsa-miR-613, hsa-miR-548c-3p, hsa-miR-589-3p, hsa-miR-15b-3p, hsa-miR-4264, hsa-miR-590-3p, hsa-miR-548f-3p, hsa-miR-24-2-5p, hsa-miR-502-3p, hsa-miR-195-3p,
hsa-miR-219a-2-3p, hsa-miR-593-3p, hsa-miR-154-3p, hsa-miR-215-5p, hsa-miR-128-3p, hsa-miR-944, hsa-miR-4272, hsa-miR-767-3p, hsa-miR-603, hsa-miR-181c-3p, hsa-miR-192-3p, hsa-miR-3201, hsa-miR-586, hsa-miR-137-3p, hsa-miR-299-3p, hsa-miR-455-3p, hsa-miR-324-3p, hsa-miR-219a-1-3p, hsa-miR-338-3p, hsa-miR-4287, hsa-miR-212-3p, hsa-miR-181b-3p, hsa-miR-101-3p, hsa-miR-136-3p, hsa-miR-4429,
hsa-miR-491-3p, hsa-miR-4282, hsa-miR-302b-3p, hsa-miR-96-3p, hsa-miR-320d, hsa-miR-646, hsa-miR-190a-5p, hsa-miR-323a-3p, hsa-miR-1324, hsa-miR-516b-3p, hsa-miR-138-1-3p, hsa-miR-190b-5p, hsa-miR-16-1-3p, hsa-miR-140-3p, hsa-miR-1284, hsa-miR-217-5p, hsa-miR-202-3p, hsa-miR-216a-3p, hsa-miR-34a-3p, hsa-miR-4289, hsa-miR-27b-3p, hsa-miR-548p, hsa-miR-27a-3p, hsa-miR-7-1-3p, hsa-miR-3200-3p,
hsa-miR-3159, hsa-miR-656-3p, hsa-miR-4302, hsa-miR-567, hsa-miR-1178-3p, hsa-miR-3120-3p
